Set: Congenital anomaly of gallbladder, bile ducts, liver, pancreas
Species: Homo sapiens
Database: Enrichr library PheWeb 2019
Set type: genes mapped to variants associated with a trait
Resource: http://pheweb.sph.umich.edu/

Genes (21):
- TSPAN18 (tetraspanin 18)
- API5 (apoptosis inhibitor 5)
- DCP1A (decapping mRNA 1A)
- MEIS1 (Meis homeobox 1)
- HSPB8 (heat shock protein family B (small) member 8)
- NRXN3 (neurexin 3)
- CCBE1 (collagen and calcium binding EGF domains 1)
- TACR3 (tachykinin receptor 3)
- MBL2 (mannose binding lectin 2)
- KCTD8 (potassium channel tetramerization domain containing 8)
- COL5A1 (collagen type V alpha 1 chain)
- IL20RB (interleukin 20 receptor subunit beta)
- TLN2 (talin 2)
- HMCN1 (hemicentin 1)
- PCSK5 (proprotein convertase subtilisin/kexin type 5)
- SHROOM3 (shroom family member 3)
- GPC5 (glypican 5)
- CSMD2 (CUB and Sushi multiple domains 2)
- ABCA9 (ATP binding cassette subfamily A member 9)
- TECRL (trans-2,3-enoyl-CoA reductase like)
- IL1RAPL1 (interleukin 1 receptor accessory protein like 1)
